# autosomal recessive congenital ichthyosis

Organism: Homo sapiens
Source: DISEASES (Jensen lab), knowledge channel; confidence from 1 to 5

An ichthyosis that is characterized by autosomal recessive inheritance and abnormal skin scaling over the whole body due to a defect in keratinization.

Genes annotated directly: confidence 5, MedlinePlus (10):
LIPN PNPLA1 NIPAL4 CASP14 CYP4F22 TGM1 CERS3 ALOXE3 ABCA12 ALOX12B

Further genes annotated to more specific terms (3):
- ABHD5 (abhydrolase domain containing 5, lysophosphatidic acid acyltransferase)
- NSDHL (NAD(P) dependent 3-beta-hydroxysteroid dehydrogenase NSDHL)
- SPINK5 (serine peptidase inhibitor Kazal type 5)

Identifier: DOID:0060655
Synonyms: alligator skin; ARCI; congenital ichthyosiform erythroderma; congenital ichthyosiform erythroderma, dry type; congenital ichthyosiform erythrodermas; congenital ichthyosiform erythroderma, wet type
Parent terms: is a autosomal recessive disease; is a physical disorder; is a ichthyosis; is a Genetic Skin Diseases
Child terms with annotated genes: Netherton syndrome (1); Chanarin-Dorfman syndrome (1); autosomal recessive congenital ichthyosis 4B (1); CHILD syndrome (1)
